# myoblast differentiation

Organism: Mus musculus
Source: miEAA, miRPathDB GO Biological process mature

microRNAs (2):
- mmu-miR-5104
- mmu-miR-590-5p
